# ARID3C (AT-rich interaction domain 3C)

Organism: Homo sapiens
Source: ChEA3 tissue library, all tissues
Content: genes co-expressed with the factor in samples of this tissue

Co-expressed genes (300):
NEPNP, APOC4, CT47A11, RTP3, SLC10A1, AC236040.1, DPYS, DIO1, SERPINC1, PON1, HSD17B6, CYP2D6, ACOT12, SERPINA4, CFHR2, IGSF23, DAO, AGXT, KNG1, CFHR1, SERPINA11, MASP2, CYP3A7, APOC4-APOC2, OTC,
ADH1A, FMO3, ABCB4, AGXT2, ANG, AFM, ORM2, HRG, SLC2A2, HPD, CFHR5, PROC, UGT2B4, HPR, BAAT, GLYAT, SLC22A7, AMBP, ARG1, FETUB, PAH, GNMT, HAO2, CPB2, SLC22A1,
INHBC, GLYATL1, VTN, RP4-608O15.3, CYP2C8, SLC22A10, SAA4, UGT3A1, GYS2, TMEM176A, PRSS44P, ANGPTL3, SHISA2, SERPINA6, CYP2E1, PRSS45P, CYP8B1, C6, UROC1, PLGLB2, APOA5, UGT1A4, CYP2C9, HAO1, APCS,
SDS, C3P1, GJB1, C8B, HPX, C4BPA, SLCO1B1, AKR1C4, NBPF13P, PRODH2, IGFALS, CYP4A11, AADAC, CYP7A1, C8A, UGT2B7, ITIH1, F12, CES1P1, MBL2, RP11-443F16.1, ALDH8A1, F13B, TST, ADH6,
F2, APOF, ZNF582, GHR, SERPINA7, PLG, APOC3, ASGR2, APOC2, ADH4, APOC1, SLC38A3, RP11-35N6.6, CTD-2224J9.8, UGT2B15, MAT1A, UGT2B10, EFNA5, SULT2A1, CYP2J2, F9, ORM1, TMEM82, PIPOX, PON3,
HP, PROZ, APOH, KLKB1, REEP6, CYP4A22, SLC28A1, TMPRSS6, F7, CCL16, ABCC6P2, SKIDA1, ADH1C, ITIH4, PAMR1, PHYH, MTND4P20, BHMT, GBP7, RDH16, BHMT2, C8G, F11, SHMT1, FGF21,
ACSM5, HSD17B13, CFHR3, TM4SF5, HPN, SLC25A47, RGN, GLS2, PRTG, DEFB1, SERPINA10, RP11-56B16.2, FTCD, GATM, PGLYRP2, CRYAA, EHHADH, ALDH4A1, C4BPB, C9, TDO2, TAT, RBP4, RAX, RGPD2,
RIDA, LPA, ADAMTS17, VNN1, GCGR, CYP2A6, RBP5, UGT1A9, RARRES2, CPN2, HGD, FGL1, AZGP1P1, CH507-152C13.3, GPR20, HJV, ENPP7P5, ASPDH, HGFAC, SERPING1, SLC17A1, SARDH, ABCG8, DMGDH, SERPINA1,
TFDP3, CYP2C18, CTD-2312P21.1, PCK2, CFHR4, GC, ACSM2B, AMDHD1, FGB, AZGP1, SERPINF2, UBE2E2, GLYCTK, A1BG, CPN1, CYB5A, HABP2, ITIH3, SLC27A5, TF, NAT2, GGH, SEC14L2, FCN2, RP11-15E18.5,
NR1I3, UNC93A, MAOB, ACY1, CYP4F2, ACOX2, SLC17A2, ASGR1, MTARC2, ALB, SERPIND1, CMBL, PKLR, BDH1, F10, TFR2, ACSM2A, SDSL, DCXR, AGT, GRHPR, HYAL1, ABCB11, ANGPTL8, TUBB4BP7,
UBBP1, RP11-59H7.1, CFB, ABCG5, ABCC6, MST1, CES1, UGT1A1, CFH, ALX3, ASS1, NR1I2, RPL39P40, RP5-966M1.6, OAF, ZUP1, LECT2, CCL15, SORD, LRATD2, CERS2, SLC17A4, NPY5R, PRG4, SIX3,
NR6A1, GREB1L, DPY19L1P2, ADH1B, ANXA9, HPSE2, SOCS5P4, RP11-759F5.1, FCN3, UGT2B27P, C2, RP1-121G13.3, SLCO1B3, GPC3, PSAT1P3, G6PC1, GOLT1A, ENO1, SEC16B, SLC27A2, C3, ETNK2, SLC17A3, PLA2G12B, RP11-5P18.10
